Organism: Homo sapiens
Source: ChEA3 tissue library, adipose
Content: genes co-expressed with the factor in samples of this tissue

Co-expressed genes (299):
SRRM2 ATN1 PRKD2 MEF2D WASF2 NFIC MLLT6 POLR2A CCDC57 PHF2 CDC42BPB MAP4 TNS2 NPIPA1 CAMTA2 RERE SETD1B LENG8 NBEAL2 ARHGAP17 TCF7L1 SOX13 PML DCHS1 MTCL2
BAZ2A TMEM63A SFSWAP PHLDB1 USP36 KMT2B ZMIZ2 ARHGEF1 PACS1 KDM2A PRRC2B PDE4A ZNF142 DNM2 FBRSL1 SRCAP LMBR1L MED15 ZMIZ1 PPP1R13B FHIP2B NUP214 MBD6 MICAL3 POM121
SYVN1 TRIM66 GIGYF1 ECE1 RAPGEF1 HSPG2 DIP2A TTC28 HNRNPUL1 GGA3 MAML1 SLIT3 ZFP36L1 TPCN1 ZNF276 HDAC7 SKI POM121C ANKRD11 ATP11A DENND4B PPP1R13L MED12 CREBBP PCDH1
CBFA2T3 GABBR1 BICRA CIITA NSUN5P1 FGFR1 SPEN NFIX KMT2D ULK1 PITPNM2 ARHGEF10 SMARCC2 BRD4 CSNK1D NPIPB5 SETD1A AP2A2 ARHGAP1 TSC2 PER1 PLEKHM1P1 TRPV1 SYMPK ADGRG1
TTC7A EP300 SEC16A FOXJ2 JMJD7-PLA2G4B WWP2 RNPS1 CCDC88C ARPIN PXN ATP6V0A1 GPATCH8 FAM193A DLGAP4 CTIF WWC3 MAP3K14 EHD2 SUPT6H ATXN2L MYH14 WIPF2 ITGB4 TTLL3 ACIN1
NOTCH3 LARP1 KLHDC4 SRSF4 MYO1C MCF2L PNPLA7 MYO15B ATP2A3 CAPS ABR GSE1 TMEM255B ARAP3 PRR12 SAFB2 DHX38 ARHGAP27 LIMS2 GATAD2B PKD1P6 LAMB2 ROBO4 MPRIP PHF21A
SF1 ADCY4 PHACTR4 SP2 CHRD YLPM1 NCOR2 NOL4L PLXND1 TLN1 EP400 TBCD BAHCC1 STARD8 CASP2 NEIL1 ZFP36L2 WASH5P CEP164 DIDO1 LRCH4 AEBP1 CRTC1 HID1 SEC14L1
ZSCAN18 TUBGCP6 LTBP3 ZNF592 NOTCH4 KLC1 GIT2 DGKZ CORO7 PCSK7 DMAP1 CNOT12 EHBP1L1 SNRNP200 POU6F1 RIPOR1 ADGRL1 NRBP2 DNAH1 DAAM2 UBAP1L TSNARE1 ELMO1 ANKMY1 IKBKB
SERPING1 ERICH1 MZF1 IQSEC1 MAU2 RANBP10 STARD9 GON4L TRIM56 PLCG1 RP11-206L10.2 HIP1 DDX51 ZHX2 HECTD4 SIDT2 BCL9L RAPGEF3 KIAA1671 NUMA1 DAB2IP VWF SRRM1 POLE KMT2E
SCARF1 TBC1D17 CCAR2 CRTC2 SIN3B ZZEF1 MRNIP MAPK8IP3 MYO18A ALS2CL SYNGAP1 SNX33 EPAS1 RBPMS EGFL8 RIN3 PIK3C2B FES FMNL1 KANSL1 MAFK SETD5 HCFC1 CMIP NPIPB3
POLM STAT6 PRELP HGSNAT ADD1 ITPKB SNRNP70 NPIPB4 C2CD2L PTPN23 IFFO1 PGGHG FGD5 SLC9A8 TAF1C PI4KA LY6G5B ASXL1 TENT4A MDC1 MRTFA TNS1 ARHGEF11 PRRC2C CTNND1
ANO8 TMEM198B CDS2 FCHSD2 DNHD1 ARHGAP33 KSR1 TNRC6A CIZ1 TCF7L2 POGZ AP000347.2 PROSER1 STAG3 WNK1 AKNA FOXP4 DNAAF9 NXF1 NRIP2 PCIF1 ADGRA2 HECTD3 OSBPL2

Transcription factor: MLXIP (MLX interacting protein)
